Organism: Saccharomyces cerevisiae S288C
Source: Alliance of Genome Resources disease annotations
Evidence codes: IEA electronic annotation

Associated genes (1):
- YPK9 (putative acid anhydride hydrolase): implicated via orthology, IEA based on ATP13A2 (Hsa)

Disease: hereditary spastic paraplegia 78
A hereditary spastic paraplegia characterized predominantly by spasticity and muscle weakness of the lower limbs that has material basis in homozygous or compound heterozygous mutation in the ATP13A2 gene on chromosome 1p36.13.
Identifier: DOID:0112348
Synonyms: AUTOSOMAL RECESSIVE SPASTIC PARAPLEGIA TYPE 78; spastic paraplegia 78 autosomal recessive; SPG78
Parent terms: is a autosomal recessive disease; is a hereditary spastic paraplegia
